Organism: Sus scrofa
Source: Gene Ontology annotations
Aspect: biological process
Evidence codes: IEA electronic annotation; ISS sequence or structural similarity

Genes annotated directly (1):
- EGR2 (early growth response 2): involved in, IEA; ISS

GO term: rhombomere 5 structural organization
The process that contributes to creating the structural organization of rhombomere 5. This process pertains to the physical shaping of a rudimentary structure. Rhombomeres are transverse segments of the developing rhombencephalon. Rhombomeres are lineage restricted, express different genes from one another, and adopt different developmental fates. Rhombomeres are numbered in an anterior to posterior order.
Identifier: GO:0021665
Synonyms: rhombomere 5 structural organisation
Parent terms: is a rhombomere structural organization; part of rhombomere 5 morphogenesis
